GO term: ferulate 5-hydroxylase activity
Species: Arabidopsis thaliana
Database: Gene Ontology annotations
Description: Catalysis of the reaction: ferulic acid + NADPH + H+ + O2 = 5-hydroxyferulic acid + H2O + NADP+.
Identifier: GO:0046424
Parent terms: is a monooxygenase activity; is a oxidoreductase activity, acting on NAD(P)H
Aspect: molecular function
Evidence codes: IMP mutant phenotype

Genes annotated directly (1):
- FAH1: enables, IMP PMID:8692910
